Organism: Caenorhabditis elegans
Source: WormEnrichr library GO Biological Process GeneRIF
Set type: genes linked to the term through PubMed papers that mention both

Genes (18):
crn-7, fsn-1, ced-4, ced-3, nuc-1, cep-1, gld-1, lst-4, gck-1, egl-1, wip-1, mpk-1, dapk-1, ced-5, ccm-3, ced-12, ced-9, mtm-1

Gene list: negative regulation of apoptotic process (GO:0043066)
